Experimental Melanoma
Rattus norvegicus, Rat Genome Database disease ontology annotations

Experimentally induced tumor that produces MELANIN in animals to provide a model for studying human MELANOMA.

Identifier: DOID:9004118
Synonyms: B16 Melanoma; B16 Melanomas; Cloudman S91 Melanoma; Experimental Melanomas; Harding Passey Melanoma
Parent terms: is a melanoma; is a Experimental Neoplasms
Evidence codes: ISO sequence orthology

Genes annotated directly (23):
- Acss1 (acyl-CoA synthetase short-chain family member 1): treatment, ISO PMID:27539851
- Acss2 (acyl-CoA synthetase short-chain family member 2): treatment, ISO PMID:27539851
- Antxr1 (ANTXR cell adhesion molecule 1): ISO PMID:19622764 | treatment, ISO PMID:19609240
- Braf (B-Raf proto-oncogene, serine/threonine kinase): ISO from CTD PMID:29179997
- Calr (calreticulin): ISO from CTD PMID:16388313
- Ccl20 (C-C motif chemokine ligand 20): treatment, ISO PMID:14500387
- Ctla4 (cytotoxic T-lymphocyte-associated protein 4): treatment, ISO PMID:24041689
- Egr1 (early growth response 1): ISO PMID:19517020
- Esr2 (estrogen receptor 2): severity, ISO PMID:20354658
- Hgf (hepatocyte growth factor): ISO PMID:9823327
- Ifnb1 (interferon beta 1): ISO from CTD PMID:16417267
- Ikbkb (inhibitor of nuclear factor kappa B kinase subunit beta): ISO PMID:19276165
- Il18 (interleukin 18): treatment, ISO PMID:12230493; ISO PMID:17411412
- Il1a (interleukin 1 alpha): treatment, ISO PMID:8061895
- Il1b (interleukin 1 beta): ISO PMID:1966551
- Il2 (interleukin 2): ISO PMID:11884028
- Kdm1a (lysine demethylase 1A): ISO from CTD PMID:29438700
- Kdm4c (lysine demethylase 4C): ISO from CTD PMID:29438700
- Mc1r (melanocortin 1 receptor): ISO PMID:20126537
- Pdcd1 (programmed cell death 1): treatment, ISO PMID:19208793
- Pten (phosphatase and tensin homolog): ISO from CTD PMID:29179997
- Pxn (paxillin): ISO from CTD PMID:18492274
- Tert (telomerase reverse transcriptase): treatment, ISO PMID:19903903
